Phenotype: abnormal enterocyte physiology
Species: Mus musculus
Database: Mouse Genome Informatics, Mammalian Phenotype annotations of single-gene genotypes
Description: any functional anomaly of the epithelial cells that have an apical plasma membrane folded into microvilli to provide ample surface for the absorption of nutrients from the intestinal lumen
Identifier: MP:0008882
Synonyms: abnormal intestinal cell physiology; abnormal intestinal epithelial cell physiology
Parent terms: is a abnormal intestinal epithelium physiology
Child terms with annotated genes: abnormal enterocyte proliferation (33); abnormal enterocyte apoptosis (26)

Genes whose perturbation gives this phenotype (13):
- Aida (axin interactor, dorsalization associated): Aida<tm1.1Scli>/Aida<tm1.1Scli> PMID:29617643
- Arhgap17 (Rho GTPase activating protein 17): Arhgap17<Gt(RRN062)Byg>/Arhgap17<Gt(RRN062)Byg> PMID:27229483
- Btbd8 (BTB domain containing 8): Btbd8<em1Lych>/Btbd8<em1Lych> PMID:38558797
- Cdh1 (cadherin 1): Cdh1<tm1Mlec>/Cdh1<tm1Mlec> PMID:18806773
- Clock (clock circadian regulator): Clock<m1Jt>/Clock<m1Jt> PMID:19387090
- Epcam (epithelial cell adhesion molecule): Epcam<tm1.2Msiv>/Epcam<tm1.2Msiv> PMID:24337010
- Esr2 (estrogen receptor 2 (beta)): Esr2<tm1Unc>/Esr2<tm1Unc> PMID:16477031
- Man2c1 (mannosidase, alpha, class 2C, member 1): Man2c1<tm1.1Tbec>/Man2c1<tm1.1Tbec> PMID:24550399; Man2c1<tm1.1Tbec>/Man2c1<+> PMID:24550399
- Myc (Myc proto-oncogene, bHLH transcription factor): Myc<tm1.1Itl>/Myc<tm1.1Itl> PMID:22826434
- Myd88 (myeloid differentiation primary response gene 88): Myd88<tm1Aki>/Myd88<tm1Aki> PMID:20855887
- Prap1 (proline-rich acidic protein 1): Prap1<tm1Lex>/Prap1<tm1Lex> PMID:32629119
- Thra (thyroid hormone receptor alpha): Thra<tm3Jas>/Thra<tm3Jas> PMID:11416151; Thra<tm2Jas>/Thra<tm2Jas> PMID:11416151; Thra<tm1Jas>/Thra<tm1Jas> PMID:11416151
- Ticam1 (TIR domain containing adaptor molecule 1): Ticam1<Lps2>/Ticam1<Lps2> PMID:20855887

Further genes annotated to more specific terms (43):
Sting1 Tcf7l2 Tgfb3 Guca2a Tnfaip8 Fads1 Nlrp6 Slc24a3 Tgfb2 Muc2 Mir139 B3gnt6 Cdhr5 Nrip1 Itgb4 Ndst4 Tlr4 Apc Vsig4 Pls1 Misp Tmpo Vipr1 Muc13 Rasa1
Sav1 Hprt1 Adam17 Fpr2 Trp53 Rnf186 Dnajc27 Gatm Mad2l2 Naipc Map3k8 Dcc Lncucc1 Tmem258 Atp5if1 Terc Cldn15 Lepr
